Gene list: Lymphomatoid papulosis
Species: Homo sapiens
Database: Enrichr library Rare Diseases GeneRIF ARCHS4 Predictions
Set type: genes associated with a disease
Resource: https://www.ncbi.nlm.nih.gov/gene/about-generif

Genes (200):
ACTR3, ADAR, AICDA, AKNA, ANAPC2, ANGPTL6, ANKRD33B, ANXA6, ARHGAP30, ARHGAP45, ARHGEF1, ARID5A, ATP13A1, ATXN2L, BCL2, BHLHE40, BRD2, CARD11, CARM1, CARMIL2, CCAR2, CCDC71, CCDC88B, CCDC88C, CCL22,
CCR7, CD19, CD226, CD28, CD3E, CD48, CD53, CD6, CD70, CD79A, CD80, CLEC17A, CLECL1, CMTR1, CORO1A, CPSF7, CRTC2, CSK, CTLA4, CYTH1, CYTIP, DCAF15, DENND1C, DENND4B, DHX37,
DOCK2, DUSP2, DUSP5, EBI3, ELF4, EML3, ENTPD1, ETS1, FBRS, FCER2, FMNL1, FMNL3, FNBP1, FUS, GATAD2A, GCSAM, GPR15, GPR55, GRK2, HCLS1, HLA-A, HLA-B, HMX3, HNRNPL, HNRNPUL1,
HTT, IFI16, IKZF1, IKZF2, IKZF3, IL16, IL21R, IL2RB, IL2RG, IRF4, IRF5, JAK3, KDM2A, KDM2B, KDM5C, KHSRP, KLF13, KSR1, LAPTM5, LCP1, LMNB1, LPXN, LSP1, LY75, MAP4K1,
MBD2, MKNK2, MOB3A, MSN, MTA2, MX1, MYBBP1A, MYO1G, MYO9B, NBEAL2, NCKAP1L, NFKB1, NFKB2, NFKBIE, NLRC5, NOP14, NOP9, NR3C1, NRROS, NUP153, NUP210, OAS2, P2RY10, P2RY8, PACS1,
PAX5, PDCD1, PHRF1, PIK3CD, PIK3R6, PIM2, POM121, PPAN, PPAN-P2RY11, PPP1R16B, PPP1R18, PPP6R1, PRKCH, PRMT2IP, PTBP1, PTK2B, PTPN22, PTPN6, PTPN7, RAB35, RAC2, RAPGEF1, RASAL3, RASSF5, RAVER1,
RELB, REXO1, RFTN1, RNF19A, RUNX3, SASH3, SEMA7A, SEPTIN9, SF1, SF3A1, SFPQ, SH2D2A, SH3BP1, SH3KBP1, SLAMF1, SP140, SPN, SRF, SRRM2, SRRT, STAT1, STAT6, STK4, SYMPK, SZRD1,
TAP1, TCF20, TFEB, TGFB1, TMC6, TMC8, TNFRSF13B, TNFRSF14, TNFRSF8, TNFSF9, TRAC, TRAF1, TRAF3, TRAPPC10, TRBC2, U2AF2, UBALD2, UBTF, UPF1, USP36, WIPF1, WNT10A, XAB2, XXBAC-BPG246D15.9, ZBTB32
